Organism: Macaca mulatta
Source: Gene Ontology annotations
Aspect: biological process
Evidence codes: IEA electronic annotation

Genes annotated directly: involved in, IEA (5):
KCNMA1, CLCN3, P2RX7, SHANK3, ANO6

GO term: negative regulation of cell volume
Any process that decreases cell volume.
Identifier: GO:0045794
Parent terms: is a cell volume homeostasis
